Transcription factor: JRKL (JRK like)
Species: Homo sapiens
Database: ChEA3, Enrichr query co-occurrence library
Content: the 300 genes that most often appear with the factor in gene lists submitted for enrichment analysis

Co-occurring genes (299):
NCOA3, CCDC82, POLR1G, MAML2, PDPK1, DDR2, EGR1, DNAJB4, ARRDC3, CTDSP2, COLEC11, ERBIN, PXDN, JAK2, SERPINB8, IL6ST, FOSL2, TRAF3, EFNA2, RSBN1, TTC33, LRIG1, GLS2, ZNF292, ARHGAP42,
VSIG2, BHLHE40, DPYSL2, HOOK3, AURKB, SOX4, HOOK2, ETS1, PLOD2, ROCK2, OSER1, ZFP36L1, FRYL, PRNP, KRCC1, FEM1C, PRXL2A, KLHL24, B3GNT2, CPEB4, BBX, EPRS1, TXNIP, DLEC1, SRCAP,
SKAP2, PIK3R1, AHNAK, FNIP1, SPRED1, ATP11B, JUN, BTG2, FCHO2, EEA1, ARHGAP5, RASA1, CELSR1, LMNA, MAP4K5, EGFR, PTP4A3, WSB1, FOS, NEK7, ZEB2, CHD6, TNFAIP3, OXR1, TRIB1,
CEBPB, KLF6, MBNL2, ARID5B, PGF, NDRG1, DNPEP, ERRFI1, SYNE1, PHACTR2, ACTR2, FNDC3A, TCF7L2, BMPR2, THBS1, ATRX, ITM2C, PFKFB3, CCNG2, ADD3, CREBRF, PPP1R15A, RGS2, ANXA1, AKT3,
CDKN1B, BRWD1, HHAT, MELTF, KLF3, CREB5, PKN1, CHD9, DDIT4, BACH2, NIPBL, TRPS1, PTGER4, SPRY2, DENND1B, HOOK1, KIF11, PCMTD1, TMF1, TMEM106B, TGFBR2, RPS6KA3, DYNLT3, EGR2, MLH3,
MBNL1, TNC, KLHL9, MORC3, NABP1, SLC25A36, RREB1, PCDHB16, JMJD1C, RAD50, ETAA1, PLK2, SMAD7, LCOR, PCMTD2, CAMSAP2, HECA, FNDC3B, DHX8, FADS1, ZMIZ1, LPP, ROCK1, P4HA1, SLFN5,
ARHGAP12, MARCKS, SMIM29, TMEM87B, VCL, BCL11A, P4HA2, ARB2A, NFIL3, KIF5B, NFIB, UGCG, SACS, STK24, SPRED2, AHR, LNPEP, BLM, NUPR1, CYLD, NRP1, PITRM1, TRIP11, CXCL8, KDM7A,
ZFC3H1, DAAM1, NFAT5, NCOA7, ZFP62, METAP2, TBL1XR1, CIRBP, SP100, MLF2, SREK1, NR3C1, BBS10, NELL2, NOTCH2, DMTF1, CALU, ATM, DOCK9, SON, STK17B, JAG1, SLC7A11, CITED2, TLE4,
GBE1, USP34, IVNS1ABP, PRKCSH, PKN2, DDX6, MBTD1, RB1, BNIP3L, ZNF148, TTC14, ZRANB2, MIER1, ZBTB38, TPM1, BTG1, CDKAL1, TSC22D1, NDFIP1, PLPPR3, PLA2G4A, ADGRL2, DPY19L4, VPS13C, ARID4B,
PRP4K, DUSP12, VEGFA, GALNT1, PDCD4, ABCA1, TGFBR1, ITGB1, PAPOLG, SMC6, EXOC6, NAB1, DPP4, RSF1, RORA, RNF146, APAF1, ACTN1, BCL6, DMXL1, STAT1, ZBTB6, PIK3CA, FOXO1, EMP1,
DDX60, IRS2, NEDD4, TOP2A, ZBTB1, FYN, FBXL3, NBEAL1, PTGS2, PTBP2, PLPP3, PSD3, LIG4, PHIP, G2E3, ADAMTS6, CDKN1A, MAP4K4, OPTN, IFIH1, ITGA6, HLTF, ZNF260, IQGAP1, SNX13,
TRIB2, PLAU, LAMB1, RND3, ZCCHC24, ANKRD12, CREB1, NUSAP1, MAFB, NFIA, LRP6, TEAD1, HIVEP2, REL, RHOB, CD2AP, ZZZ3, LIMCH1, RBM7, FOXO3, POPDC1, RNF145, CHML, SLC39A8
